# PAU4

Organism: Saccharomyces cerevisiae
Source: YeastEnrichr library GO Biological Process 2018
Set type: genes annotated to a Gene Ontology biological process

Genes (68):
- GAS3 (putative 1,3-beta-glucanosyltransferase)
- BPH1 (Bph1p)
- HKR1 (Hkr1p)
- PRS4 (ribose phosphate diphosphokinase subunit PRS4)
- PIR1 (beta-1,3-glucan linked protein)
- CHS1 (chitin synthase CHS1)
- KRE9 (Kre9p)
- YPS3 (aspartyl protease)
- AVO1 (Avo1p)
- KNH1 (Knh1p)
- CHS3 (chitin synthase CHS3)
- GAS1 (1,3-beta-glucanosyltransferase GAS1)
- SVP26 (Svp26p)
- KRE6 (beta-glucan synthesis-associated protein KRE6)
- PST1 (Pst1p)
- PAU9 (seripauperin PAU9)
- PRS3 (ribose phosphate diphosphokinase subunit PRS3)
- MKC7 (aspartyl protease)
- RHO2 (Rho family GTPase RHO2)
- PAU6 (seripauperin PAU6)
- EMW1 (tetratricopeptide repeat-containing protein EMW1)
- GAS2 (1,3-beta-glucanosyltransferase)
- GPI14 (glycosylphosphatidylinositol-alpha 1,4 mannosyltransferase I)
- SLA2 (Sla2p)
- PAU7 (seripauperin PAU7)
- UTH1 (SUN family protein UTH1)
- BAR1 (aspartyl protease BAR1)
- CSR2 (Csr2p)
- CCW14 (Ccw14p)
- TUS1 (Rho family guanine nucleotide exchange factor TUS1)
- PRS5 (ribose phosphate diphosphokinase subunit PRS5)
- ECM33 (Ecm33p)
- PAU3 (seripauperin PAU3)
- MYO5 (myosin 5)
- NCA3 (SUN family protein NCA3)
- TOR1 (phosphatidylinositol kinase-related protein kinase TOR1)
- AVO2 (Avo2p)
- YPS6 (aspartyl protease)
- CWP1 (Cwp1p)
- BGL2 (glucan 1,3-beta-glucosidase)
- SUN4 (putative glucosidase SUN4)
- PAU8 (seripauperin PAU8)
- YPS1 (aspartyl protease)
- GAS5 (1,3-beta-glucanosyltransferase)
- YPS7 (putative aspartic endopeptidase)
- IRS4 (Irs4p)
- IRE1 (bifunctional endoribonuclease/protein kinase IRE1)
- LRE1 (Lre1p)
- PIR5 (beta-1,3-glucan linked protein)
- PUN1 (Pun1p)
- KRE1 (Kre1p)
- SED1 (Sed1p)
- GAS4 (1,3-beta-glucanosyltransferase)
- PAU5 (seripauperin PAU5)
- SPS22 (Sps22p)
- CHS2 (chitin synthase CHS2)
- SIT4 (type 2A-related serine/threonine-protein phosphatase SIT4)
- CCW12 (Ccw12p)
- CRH1 (transglycosylase)
- SOD1 (superoxide dismutase SOD1)
- PRS2 (ribose phosphate diphosphokinase subunit PRS2)
- HSP150 (heat shock protein HSP150)
- NCW2 (Ncw2p)
- CWP2 (Cwp2p)
- CNA1 (calcineurin catalytic subunit A)
- YPS5 (Yps5p)
- PIR3 (beta-1,3-glucan linked protein)
- MYO3 (myosin 3)
